# Wiskott Aldrich syndrome

Organism: Homo sapiens
Source: Enrichr library Rare Diseases GeneRIF Gene Lists
Set type: genes associated with a disease
Resource: https://www.ncbi.nlm.nih.gov/gene/about-generif

Genes (257):
ABI1 ABI2 ABI3 ABL1 ACTA1 ACTB ACTC1 ACTR2 ACTR3 ADA AFAP1L2 AKT1 ANKRD26 APP ARF1 ARF6 ARHGEF2 ARHGEF7 ARPC1B ARPC2 ATAD3A ATG9A AURKB BAIAP2 BAIAP2L1
BCAR1 BCL2 BCR BDNF BECN1 BIN1 BLOC1S2 BRK1 BSG BTK BTRC CALM1 CCDC22 CCL19 CCL2 CCL25 CD2 CD28 CD2AP CD3E CD44 CD47 CD9 CDC42 CDH1
CDK5 CFL1 CFTR CLDN5 CLTC CMIP COBL CREB1 CRK CRKL CRMP1 CSF1 CTNNB1 CTNND1 CTTN CXCL12 CXCL8 CYBA CYFIP1 CYFIP2 DBNL DIAPH1 DIAPH3 DKK3 DNM2
DNMBP DOCK10 DOCK3 DOCK8 DPYSL2 E2F1 EGF EGFR ELANE ENAH EPB41L4B EPS8 ERBB2 ERBB3 ERMN ESR1 EVL FGD4 FKBP15 FKBP5 FNBP1 FNBP1L FYB1 G6PC3 GAS7
GIT1 GLIPR1 GMFG GRB2 HAX1 HCK HIF1A HMGB1 HNRNPK HOXB1 HOXB2 HOXB3 HOXB6 HSP90AA1 HSPA5 ICAM1 ICAM2 IL2 IL2RA INF2 INPP5D IQGAP1 ITGA2B ITGA5 ITGB1
ITGB2 ITGB3 ITSN1 ITSN2 JAK2 JMY KALRN KIF5B KISS1 KLRK1 KRAS LCK LIMS1 LMOD2 LRRK2 LSP1 MAPK1 MAPK3 MAPRE1 MIR142 MIR146A MIR200A MIR200B MIR200C MIR214
MIR217 MIR31 MIR429 MIR7-1 MMP2 MMP9 MSI2 MTSS1 MYH9 NCF1 NCF1C NCK1 NCK2 NCKAP1 NCKAP1L NCKIPSD NDEL1 NEDD4 NEO1 NF2 NFATC1 NFATC2 NHS NOSTRIN NPHS1
PACSIN2 PAK1 PCDH10 PDGFB PEX6 PFN2 PIK3CG PIK3R1 PKD1 PLCB3 PLD2 PLS3 PODXL PPIA PRKCD PRKCG PRKD1 PSTPIP1 PTH PTK2 PXN RAC1 RAP1A RAPGEF1 RHOA
RHOQ ROBO1 ROBO4 RUNX1 S100A4 S1PR1 SCAR3 SH3BP1 SH3PXD2A SKAP2 SLC52A2 SLIT2 SNX18 SNX27 SNX33 SNX9 SORBS2 SRA1 SRC STAT3 SYK TBX21 TFAP2A TFRC TGFB1
THPO TIAM1 TJP1 TLN1 TNK2 TP63 TRIP10 TUBG1 TWIST1 UNC45A VASP VCL VCP VEGFA VPS35 WAS WASF1 WASF2 WASF3 WASH6P WASHC1 WASHC2A WASHC2C WASHC4 WASHC5
WASL WIPF1 WIPF2 WIPF3 YAP1 YWHAQ ZEB1
